485 min post first-cleavage Ce
Caenorhabditis elegans, WormBase development annotations

The time period encompassing the 485th minute post first cleavage at 20 Centigrade with respect to Sulston's lineage tree.

Identifier: WBls:0000596
Parent terms: is a occurrent; is a C. elegans life stage occurring during 2-fold embryo; part of 2-fold embryo Ce

Genes expressed at this stage: WBPaper00040986 (56):
alr-1 ama-1 attf-4 C25D7.10 C50F7.5 cdc-5L ceh-16 ceh-21 ceh-41 ceh-43 ceh-6 cep-1 cnd-1 dhhc-10 die-1 dsl-1 egl-27 egl-5 elt-1 elt-6 eor-1 F21D5.9 fkh-4 gadr-1 ges-1
glp-1 lin-26 lin-39 lsy-27 mab-5 madf-10 mnm-2 moe-3 myrf-2 nfyb-1 nhr-171 nhr-23 nhr-25 nhr-49 nhr-68 nhr-69 pal-1 pgp-3 pha-4 R144.3 rad-54.L2 rbm-26 saeg-2 sdz-28 sup-37
swsn-7 tbx-8 tps-2 ttx-3 unc-130 zip-8
